Organism: Drosophila melanogaster
Source: Gene Ontology annotations
Aspect: biological process
Evidence codes: IBA biological aspect of ancestor; IMP mutant phenotype; ISS sequence or structural similarity

Genes annotated directly (8):
- Acadvl (Acyl-CoA dehydrogenase very long chain): involved in, ISS
- Arc42 (Activator-recruited cofactor subunit 42): involved in, IMP PMID:40519079; ISS; IBA
- CG4860 (uncharacterized protein): involved in, IBA
- CG9547 (uncharacterized protein): involved in, ISS; IBA
- Egm (Enigma): involved in, IMP PMID:16434470; IBA
- Etfb (Electron transfer flavoprotein beta subunit): involved in, ISS; IBA
- Mcad (Medium-chain acyl-CoA dehydrogenase): involved in, IMP PMID:29563254; IBA
- wal (walrus): involved in, ISS; IBA

GO term: fatty acid beta-oxidation using acyl-CoA dehydrogenase
A fatty acid beta-oxidation pathway in which the initial step of each oxidation cycle, which converts an acyl-CoA to a trans-2-enoyl-CoA, is catalyzed by acyl-CoA dehydrogenase; the electrons removed by oxidation pass through the respiratory chain to oxygen and leave H2O as the product. Fatty acid beta-oxidation begins with the addition of coenzyme A to a fatty acid, and ends when only two or three carbons remain (as acetyl-CoA or propionyl-CoA respectively).
Identifier: GO:0033539
Parent terms: is a fatty acid beta-oxidation
